Finally highly effector (TEMRA) memory T cell, Blood
Homo sapiens, CellMarker 2.0

Papers: Single-cell transcriptomics identifies an effectorness gradient shaping the response of CD524 + T cells to cytokines. Nature communications 2020 (PMID 32286271)
Tissue: Blood
Condition: normal

Marker genes (7):
- CCL4 (C-C motif chemokine ligand 4): experiment (PMID 32286271)
- CCL5 (C-C motif chemokine ligand 5): experiment (PMID 32286271)
- CST7 (cystatin F): experiment (PMID 32286271)
- GNLY (granulysin): experiment (PMID 32286271)
- GZMA (granzyme A): experiment (PMID 32286271)
- GZMH (granzyme H): experiment (PMID 32286271)
- NKG7 (natural killer cell granule protein 7): experiment (PMID 32286271)
